Segmental outgrowth-lipomatosis-arteriovenous malformation-epidermal nevus syndrome
Homo sapiens, Orphanet rare diseases and associated genes

A rare developmental defect during embryogenesis characterized by progressive, proportionate, asymmetric segmental overgrowth (with soft tissue hypertrophy and ballooning effect) that develops and progresses rapidly in early childhood, arteriovenous and lymphatic vascular malformations, lipomatosis and linear epidermal nevus (arranged in whorls along the lines of Blaschko). Clinical symptoms of Cowden syndrome, such as macrocephaly and progressive development of numerous hypertrophic hamartomatous and neoplastic lesions involving multiple organs and systems, are also associated. Patients present an increased risk of developing cancer.

Identifier: ORPHA:137608
Parent terms: is a PTEN hamartoma tumor syndrome; is a Overgrowth syndrome; is a Syndromic combined vascular malformation; is a Rare genetic nevus; is a Genetic complex vascular malformation with associated anomalies; is a Rare nevus

Associated genes (1):
- PTEN (phosphatase and tensin homolog): disease-causing germline mutation(s), PMID:17392703
